Factor: IRF4 (interferon regulatory factor 4) (part 5 of 7)
Species: Homo sapiens
Database: GTRD 20.06
Method: at least one ChIP-seq meta-cluster of the factor in the promoter, -1000 to +100 bp from the transcription start site

Bound genes, continued:
LINC02265, LINC02268, LINC02273, LINC02274, LINC02276, LINC02288, LINC02321, LINC02324, LINC02325, LINC02328, LINC02352, LINC02356, LINC02363, LINC02366, LINC02371, LINC02372, LINC02389, LINC02391, LINC02392, LINC02404, LINC02453, LINC02454, LINC02458, LINC02475, LINC02481,
LINC02482, LINC02522, LINC02524, LINC02541, LINC02550, LINC02552, LINC02569, LINC02572, LINC02576, LINC02579, LINC02583, LINC02593, LINC02608, LINC02609, LINC02610, LINC02611, LINC02614, LINC02615, LINC02642, LINC02658, LINC02670, LINC02684, LINC02709, LINC02711, LINC02716,
LINC02719, LINC02722, LINC02724, LINC02731, LINC02733, LINC02739, LINC02749, LINC02762, LINC02774, LINC02777, LINC02798, LINC02800, LINC02823, LINC02846, LINC02851, LINC02863, LINC02898, LINC02901, LINC02909, LINC02920, LINC02944, LINC02953, LINC02954, LINC02955, LINC02980,
LINC02982, LINC02983, LINC02984, LINC02985, LINC02987, LINC03002, LINC03009, LINC03011, LINC03014, LINC03015, LINC03018, LINC03021, LINC03034, LINC03043, LINC03050, LINC03051, LINC03052, LINC03057, LINC03062, LINC03065, LINC03070, LINC03084, LINC03100, LINC03106, LINC03122,
LINC03135, LINC03143, LINC03146, LINC03189, LINC03227, LINC03234, LINC03235, LINGO1, LINGO1-AS2, LINS1, LIPA, LIPC, LIPE, LIPF, LIPG, LIPH, LIPT1, LIPT2, LIPT2-AS1, LITAF, LITATS1, LIX1, LIX1L, LIX1L-AS1, LL0XNC01-250H12.3,
LLGL1, LLGL2, LLPH, LLPH-DT, LMAN1, LMAN2, LMAN2L, LMBR1, LMBR1L, LMBRD1, LMBRD2, LMCD1, LMF1, LMF2, LMLN, LMNA, LMNB1, LMNB1-DT, LMNB2, LMNTD2, LMO1, LMO2, LMO3, LMO4, LMO7,
LMO7-AS1, LMTK2, LMTK3, LNC-LBCS, LNCATV, LNCMB1, LNCOC1, LNCTAM34A, LNP1, LNPEP, LNPK, LNX2, LOC100128059, LOC100128548, LOC100128770, LOC100128939, LOC100128993, LOC100130357, LOC100130612, LOC100131041, LOC100287840, LOC100288637, LOC100289230, LOC100419046, LOC100419293,
LOC100419775, LOC100420066, LOC100420114, LOC100420321, LOC100421142, LOC100421173, LOC100421259, LOC100421465, LOC100421468, LOC100421751, LOC100422287, LOC100422399, LOC100422497, LOC100505942, LOC100506235, LOC100506274, LOC100506474, LOC100507053, LOC100507250, LOC100507562, LOC100533677, LOC100652758, LOC100996437, LOC100996660, LOC101926907,
LOC101926964, LOC101927018, LOC101927237, LOC101927259, LOC101927269, LOC101927344, LOC101927413, LOC101927468, LOC101927572, LOC101927588, LOC101927608, LOC101927609, LOC101927687, LOC101927702, LOC101927708, LOC101927822, LOC101927993, LOC101928008, LOC101928053, LOC101928295, LOC101928796, LOC101928893, LOC101929268, LOC101929269, LOC101929270,
LOC101929408, LOC101929488, LOC101929536, LOC101929566, LOC101929609, LOC101929657, LOC101929698, LOC101930276, LOC102723324, LOC102723413, LOC102723690, LOC102723701, LOC102723971, LOC102724087, LOC102724684, LOC105274304, LOC105369147, LOC105369167, LOC105369306, LOC105369728, LOC105369885, LOC105369908, LOC105370061, LOC105370103, LOC105370460,
LOC105370532, LOC105370764, LOC105370777, LOC105370792, LOC105370921, LOC105370947, LOC105371062, LOC105371083, LOC105371240, LOC105371430, LOC105371574, LOC105371734, LOC105371773, LOC105371789, LOC105372165, LOC105372295, LOC105372321, LOC105372430, LOC105372480, LOC105372705, LOC105372738, LOC105373496, LOC105373888, LOC105374042, LOC105374235,
LOC105374308, LOC105374971, LOC105375614, LOC105375635, LOC105375743, LOC105375861, LOC105375875, LOC105375878, LOC105375903, LOC105375924, LOC105376060, LOC105376314, LOC105376805, LOC105377043, LOC105377134, LOC105379350, LOC107984643, LOC107984948, LOC107985101, LOC107985532, LOC107985688, LOC107986277, LOC107986837, LOC112268198, LOC115308161,
LOC122455340, LOC122526780, LOC124900175, LOC124900178, LOC124900192, LOC124900193, LOC124900212, LOC124900217, LOC124900237, LOC124900247, LOC124900256, LOC124900275, LOC124900285, LOC124900291, LOC124900296, LOC124900300, LOC124900316, LOC124900339, LOC124900352, LOC124900370, LOC124900372, LOC124900375, LOC124900406, LOC124900414, LOC124900430,
LOC124900517, LOC124900555, LOC124900558, LOC124900886, LOC124901355, LOC124901405, LOC124901449, LOC124901521, LOC124901582, LOC124901990, LOC124902062, LOC124902280, LOC124902453, LOC124902629, LOC124902727, LOC124902769, LOC124902827, LOC124902828, LOC124902860, LOC124902888, LOC124902923, LOC124903031, LOC124903037, LOC124903372, LOC124903398,
LOC124903629, LOC124903667, LOC124903670, LOC124903852, LOC124903956, LOC124904039, LOC124904048, LOC124904154, LOC124904411, LOC124904478, LOC124904522, LOC124904535, LOC124904542, LOC124904546, LOC124904613, LOC124904631, LOC124904642, LOC124904686, LOC124904695, LOC124904769, LOC124904795, LOC124904890, LOC124904917, LOC124904983, LOC124904986,
LOC124905013, LOC124905092, LOC124905134, LOC124905170, LOC124905258, LOC124906209, LOC124906712, LOC124906892, LOC124907890, LOC124909376, LOC127814295, LOC388282, LOC389602, LOC391713, LOC400036, LOC400622, LOC402279, LOC403312, LOC441239, LOC645967, LOC729732, LOC730098, LOC730668, LOC780529, LOH12CR2,
LONP1, LONP2, LONRF1, LOX, LOXHD1, LOXL1-AS1, LOXL2, LOXL2-AS1, LOXL3, LOXL4, LPAL2, LPAR2, LPAR5, LPCAT1, LPCAT2, LPCAT3, LPCAT4, LPGAT1, LPGAT1-AS1, LPIN1, LPIN2, LPIN3, LPL, LPP, LPP-AS2,
LPXN, LRAT, LRATD2, LRBA, LRCH1, LRCH3, LRCH4, LRCOL1, LRFN2, LRFN4, LRGUK, LRIF1, LRIG1, LRIG2, LRIG2-DT, LRIG3, LRMDA, LRP1, LRP10, LRP12, LRP1B, LRP2, LRP2BP, LRP3, LRP4,
LRP4-AS1, LRP6, LRP8, LRPAP1, LRPPRC, LRR1, LRRC1, LRRC14, LRRC14B, LRRC20, LRRC23, LRRC27, LRRC28, LRRC32, LRRC34, LRRC36, LRRC37A3, LRRC37A5P, LRRC37A6P, LRRC37B, LRRC38, LRRC4, LRRC40, LRRC41, LRRC42,
LRRC43, LRRC45, LRRC46, LRRC47, LRRC49, LRRC4C, LRRC51, LRRC56, LRRC57, LRRC58, LRRC59, LRRC61, LRRC63, LRRC7, LRRC70, LRRC71, LRRC74B, LRRC75A, LRRC75B, LRRC8A, LRRC8B, LRRC8C, LRRC8C-DT, LRRC8D, LRRC9,
LRRCC1, LRRD1, LRRFIP1, LRRFIP2, LRRIQ1, LRRIQ3, LRRK1, LRRK2, LRRN1, LRRN3, LRRTM3, LRSAM1, LRWD1, LSG1, LSM1, LSM10, LSM11, LSM12, LSM14A, LSM14B, LSM2, LSM3, LSM4, LSM5, LSM6,
LSM7, LSM8, LSP1, LSR, LSS, LTA, LTA4H, LTAP1, LTB, LTB4R, LTB4R2, LTBP1, LTBP2, LTBP3, LTBP4, LTN1, LTO1, LTV1, LUC7L, LUC7L2, LUC7L3, LUCAT1, LURAP1, LURAP1L, LURAP1L-AS1,
LXN, LY6E, LY6G5C, LY6H, LY75, LY75-CD302, LY86, LY9, LYAR, LYL1, LYLDT1, LYN, LYNX1, LYPD5, LYPLA1, LYPLA2, LYPLAL1, LYPLAL1-DT, LYRM1, LYRM2, LYRM4, LYRM7, LYRM9, LYSET, LYSMD1,
LYSMD2, LYSMD3, LYSMD4, LYST, LYZL6, LZIC, LZTFL1, LZTR1, LZTS1, LZTS2, LZTS3, M1AP, M6PR, MACC1, MACF1, MACIR, MACO1, MACROD1, MACROD2, MACROH2A1, MAD1L1, MAD2L1, MAD2L1BP, MAD2L2, MADCAM1,
MADD, MAEL, MAF, MAF1, MAFA, MAFB, MAFF, MAFG, MAFK, MAFTRR, MAGEA1, MAGEB18, MAGEB4, MAGED1, MAGED2, MAGEF1, MAGEH1, MAGI1, MAGI2, MAGI2-AS3, MAGI3, MAGIX, MAGOH, MAGOH-DT, MAGOHB,
MAGT1, MAHAC, MAIP1, MAJIN, MAK, MAK16, MAL, MAL2, MALAT1, MALSU1, MALT1, MALT1-AS1, MAMDC2-AS1, MAML1, MAML2, MAML3, MAMLD1, MAN1A1, MAN1A2, MAN1B1, MAN1B1-DT, MAN1C1, MAN2A1, MAN2A2, MAN2B1,
MAN2B2, MAN2C1, MANBA, MANBAL, MANCR, MANEA, MANEA-DT, MANEAL, MANF, MANSC1, MANSC4, MAOA, MAP10, MAP1A, MAP1LC3A, MAP1LC3B, MAP1LC3B2, MAP1S, MAP2, MAP2K1, MAP2K2, MAP2K3, MAP2K4, MAP2K4P1, MAP2K5,
MAP2K5-DT, MAP2K6, MAP2K7, MAP3K1, MAP3K10, MAP3K11, MAP3K12, MAP3K13, MAP3K15, MAP3K19, MAP3K2, MAP3K2-DT, MAP3K20, MAP3K21, MAP3K3, MAP3K4, MAP3K4-AS1, MAP3K5, MAP3K6, MAP3K7, MAP3K7CL, MAP3K8, MAP3K9, MAP3K9-DT, MAP4,
MAP4K1, MAP4K2, MAP4K3, MAP4K3-DT, MAP4K4, MAP4K5, MAP6, MAP7-AS1, MAP7D1, MAP7D3, MAP9, MAPDA, MAPK1, MAPK10, MAPK11, MAPK12, MAPK13, MAPK14, MAPK1IP1L, MAPK3, MAPK6, MAPK6-DT, MAPK7, MAPK8, MAPK8IP1,
MAPK8IP2, MAPK8IP3, MAPK8IP3-AS1, MAPK9, MAPK9-DT, MAPKAP1, MAPKAPK2, MAPKAPK3, MAPKAPK5, MAPKAPK5-AS1, MAPKBP1, MAPRE1, MAPRE2, MAPRE3, MAPT, MAPT-IT1, MARCHF1, MARCHF10, MARCHF2, MARCHF3, MARCHF4, MARCHF5, MARCHF6, MARCHF6-DT, MARCHF7,
MARCHF8, MARCHF9, MARCKS, MARCKSL1, MARCOL, MARF1, MARK2, MARK2P5, MARK3, MARK4, MARS1, MARS2, MARVELD1, MARVELD2, MARVELD3, MASCRNA, MAST1, MAST2, MAST3, MAST4, MASTL, MAT2A, MAT2B, MATCAP1, MATCAP2,
MATN1, MATN1-AS1, MATN2, MATR3, MAU2, MAVS, MAX, MAZ, MB, MB21D2, MBD1, MBD2, MBD3, MBD3L1, MBD4, MBD5, MBD6, MBIP, MBL1P, MBLAC1, MBLAC2, MBNL1, MBNL1-AS1, MBNL2, MBNL3,
MBOAT1, MBOAT2, MBOAT7, MBP, MBTD1, MBTPS1, MBTPS2, MC3R, MC5R, MCAM, MCAT, MCC, MCCC1, MCCC2, MCEE, MCF2L, MCF2L2, MCFD2, MCIDAS, MCL1, MCM10, MCM2, MCM3, MCM3AP, MCM3AP-AS1,
MCM4, MCM5, MCM6, MCM7, MCM8, MCM8-AS1, MCM9, MCMBP, MCMDC2, MCOLN1, MCOLN2, MCOLN3, MCPH1, MCPH1-DT, MCRIP1, MCRIP2, MCRS1, MCTP1, MCTP2, MCTS1, MCTS2, MCU, MCUB, MCUR1, MDC1,
MDFI, MDFIC, MDGA1, MDH1, MDH1B, MDH2, MDK, MDM2, MDM4, MDN1, MDP1, MDS2, ME1, ME2, ME3, MEA1, MEAF6, MEAK7, MECP2, MECR, MED1, MED10, MED11, MED12, MED12L,
MED13, MED13L, MED14, MED15, MED16, MED17, MED18, MED19, MED20, MED21, MED22, MED23, MED24, MED25, MED26, MED27, MED28, MED28-DT, MED29, MED30, MED31, MED4, MED6, MED7, MED8,
MED9, MEF2A, MEF2C, MEF2C-AS1, MEF2C-AS2, MEF2D, MEGF10, MEGF8, MEGF9, MEI1, MEIG1, MEIKIN, MEIOC, MEIS1, MEIS2, MELK, MELTF, MELTF-AS1, MEMO1, MEN1, MEOX1, MEPCE, MERTK, MESD, MEST,
MESTIT1, MET, METAP1, METAP1D, METAP2, Metazoa_SRP, METRN, METRNL, METTL1, METTL13, METTL14, METTL14-DT, METTL15, METTL16, METTL17, METTL18, METTL21A, METTL22, METTL23, METTL25, METTL25B, METTL26, METTL27, METTL2A, METTL2B,
METTL3, METTL4, METTL5, METTL6, METTL8, METTL9, MEX3A, MEX3B, MEX3C, MEX3D, MFAP1, MFAP3, MFF, MFF-DT, MFGE8, MFN1, MFN2, MFNG, MFSD1, MFSD11, MFSD12, MFSD2A, MFSD6, MFSD8, MGA,
MGAT1, MGAT2, MGAT3, MGAT4A, MGAT4B, MGAT4EP, MGAT5, MGAT5B, MGC12916, MGC16275, MGLL, MGME1, MGMT, MGP, MGRN1, MGST3, MHENCR, MIA2, MIA2-AS1, MIA3, MIAT, MIATNB, MIB1, MIB2, MICA,
MICAL1, MICAL2, MICAL3, MICALL2, MICB, MICOS10, MICOS10-DT, MICOS13, MICU1, MICU2, MICU3, MID1IP1, MID2, MIDEAS, MIDEAS-AS1, MIDN, MIEF1, MIEF2, MIEN1, MIER1, MIER2, MIER3, MIF, MIF4GD, MIF4GD-DT,
MIGA1, MIGA2, MIIP, MILIP, MILR1, MIMS1, MIMS2, MINAR2, MINCR, MINDY1, MINDY2, MINDY2-DT, MINDY3, MINDY4, MINK1, MINPP1, MIOS, MIPEP, MIPEPP3, MIR100HG, MIR1206, MIR1207, MIR1208, MIR124-1HG, MIR1244-3,
MIR1245B, MIR1258, MIR126, MIR1260B, MIR1273H, MIR128-1, MIR1289-1, MIR1302-3, MIR1302-8, MIR132, MIR1322, MIR133A1HG, MIR137HG, MIR138-1, MIR142HG, MIR1470, MIR148A, MIR148B, MIR150, MIR152, MIR153-1, MIR153-2, MIR1538, MIR155HG, MIR15B,
MIR16-2, MIR17HG, MIR181A2HG, MIR186, MIR188, MIR191, MIR1915, MIR193A, MIR193BHG, MIR194-2HG, MIR196A1, MIR205HG, MIR210, MIR210HG, MIR2113HG, MIR212, MIR223HG, MIR22HG, MIR23A, MIR27A, MIR298, MIR301B, MIR30E, MIR3124, MIR3142HG,
MIR3143, MIR3150BHG, MIR3153, MIR3155A, MIR3167, MIR3174, MIR3178, MIR3180-4, MIR3181, MIR3185, MIR3188, MIR3190, MIR31HG, MIR3202-1, MIR3202-2, MIR320A, MIR320C1, MIR345, MIR34AHG, MIR34B, MIR34C, MIR3609, MIR3613, MIR3650, MIR3659HG,
MIR365A, MIR365BHG, MIR3661, MIR3663, MIR3665, MIR3667HG, MIR3678, MIR3680-1, MIR3680-2, MIR3681HG, MIR3684, MIR3692, MIR378A, MIR378D2HG, MIR3912, MIR3913-1, MIR3926-2, MIR3927, MIR3928, MIR3936HG, MIR3938, MIR3939, MIR3945HG, MIR425, MIR4256,
MIR4258, MIR4269, MIR4270, MIR4276, MIR4278, MIR4300HG, MIR4322, MIR4330, MIR4425, MIR4434, MIR4435-2HG, MIR4437, MIR4449, MIR4453HG, MIR4462, MIR4466, MIR4470, MIR4471, MIR4475, MIR4477A, MIR4477B, MIR4479, MIR4482, MIR4487, MIR4493,
MIR4494, MIR449C, MIR4500HG, MIR4505, MIR4507, MIR4512, MIR4513, MIR4515, MIR4519, MIR4521, MIR4522, MIR4524B, MIR4526, MIR4530, MIR4531, MIR4536-1, MIR4537, MIR4538, MIR4539, MIR4636, MIR4638, MIR4645, MIR4663, MIR4664, MIR4665,
MIR4672, MIR4674, MIR4677, MIR4697HG, MIR4715, MIR4716, MIR4725, MIR4727, MIR4733, MIR4733HG, MIR4734, MIR4736, MIR4754, MIR4757, MIR4767, MIR4777, MIR4795, MIR4799, MIR4802, MIR4999, MIR506, MIR507, MIR5087, MIR5091, MIR5093,
MIR5094, MIR5188, MIR5191, MIR5194, MIR532, MIR548AC, MIR548AL, MIR548AQ, MIR548AW, MIR548AX, MIR548D1, MIR548H2, MIR548H5, MIR548J, MIR548U, MIR550A3, MIR550B1, MIR5588, MIR567, MIR5681A, MIR5696, MIR5698, MIR5700, MIR5708, MIR574,
MIR5787, MIR583, MIR596, MIR602, MIR6068, MIR6083, MIR6089, MIR6090, MIR623, MIR625, MIR626, MIR638, MIR6509, MIR664A, MIR6731, MIR6747, MIR6760, MIR6780A, MIR6781, MIR6790, MIR6813, MIR6815, MIR6833, MIR6853, MIR6860,
MIR6871, MIR6876, MIR6888, MIR6891, MIR6892, MIR7-3, MIR7-3HG, MIR7153, MIR7155, MIR759, MIR760, MIR762, MIR762HG, MIR7845, MIR7848, MIR7974, MIR7977, MIR802, MIR8064, MIR8074, MIR8079, MIR9-1, MIR9-1HG, MIR9-3HG, MIR924HG,
MIR933, MIR942, MIR99AHG, MIRLET7G, MIRLET7I, MIRLET7IHG, MIS12, MIS18A, MIS18BP1, MISFA, MISO1, MISP3, MITD1, MITF, MIX23, MKI67, MKKS, MKLN1, MKLN1-AS, MKNK1, MKNK2, MKRN1, MKRN2, MKRN2OS, MKRN3,
MKS1, MKX, MLC1, MLEC, MLF1, MLF1-DT, MLF2, MLH1, MLH3, MLLT1, MLLT10, MLLT11, MLLT3, MLLT6, MLST8, MLX, MLXIP, MLXIPL, MLYCD, MMAB, MMACHC, MMADHC, MMD, MME, MMEL1,
MMGT1, MMP11, MMP15, MMP23B, MMP24OS, MMP25, MMP26, MMP9, MMRN1, MMS19, MMS22L, MMUT, MNAT1, MND1, MNDA, MNMIP1, MNS1, MNT, MNX1, MOAP1, MOB1A, MOB1B, MOB3A, MOB3B, MOB3C,
MOB4, MOCOS, MOCS1, MOCS2, MOCS2-DT, MOCS3, MOGS, MOK, MON1A, MON1B, MON2, MORC2, MORC2-AS1, MORC3, MORF4L1, MORF4L2, MORN1, MORN2, MORN4, MORN5, MOSMO, MOSPD1, MOSPD2, MOSPD3, MOV10,
MOV10L1, MOXD1, MPC1, MPC2, MPDU1, MPDU1-AS1, MPEG1, MPG, MPHOSPH10, MPHOSPH10P1, MPHOSPH6, MPHOSPH8, MPHOSPH9, MPI, MPLKIP, MPND, MPO, MPP1, MPP2, MPP7, MPPE1, MPPED2, MPRIP, MPST, MPV17,
MPZ, MPZL1, MPZL2, MPZL3, MR1, MRAS, MRE11, MREG, MRFAP1, MRFAP1L1, MRFAP1L2, MRGBP, MRGPRG-AS1, MRGPRX2, MRGPRX9P, MRI1, MRM2, MRM3, MRNIP, MRNIP-DT, MRO, MROCKI, MROH1, MROH5, MROH6,
MROH8, MRPL1, MRPL10, MRPL11, MRPL12, MRPL13, MRPL15, MRPL16, MRPL17, MRPL18, MRPL19, MRPL2, MRPL20, MRPL20-AS1, MRPL21, MRPL22, MRPL24, MRPL27, MRPL28, MRPL3, MRPL30, MRPL32, MRPL33, MRPL34, MRPL35,
MRPL36, MRPL37, MRPL38, MRPL39, MRPL4, MRPL40, MRPL41, MRPL42, MRPL43, MRPL44, MRPL45, MRPL46, MRPL47, MRPL48, MRPL49, MRPL50, MRPL51, MRPL52, MRPL53, MRPL54, MRPL55, MRPL57, MRPL58, MRPL9, MRPS10,
MRPS11, MRPS12, MRPS14, MRPS15, MRPS16, MRPS17, MRPS17P5, MRPS18A, MRPS18B, MRPS18C, MRPS2, MRPS21, MRPS22, MRPS23, MRPS24, MRPS25, MRPS26, MRPS27, MRPS28, MRPS30, MRPS30-DT, MRPS31, MRPS31P1, MRPS31P5, MRPS33,
MRPS34, MRPS35, MRPS5, MRPS6, MRPS7, MRPS9, MRRF, MRS2, MRTFA, MRTFA-AS1, MRTFB, MRTO4, MS4A1, MS4A14, MS4A15, MS4A6A, MS4A6E, MS4A7, MSANTD2, MSANTD2-AS1, MSANTD3, MSANTD4, MSC, MSC-AS1, MSGN1,
MSH2, MSH2-OT1, MSH3, MSH4, MSH5, MSH5-SAPCD1, MSH6, MSI2, MSL1, MSL2, MSL3, MSL3P1, MSMO1, MSMP, MSN, MSR1, MSRA, MSRB1, MSRB2, MST1, MST1R, MSTO1, MSX1, MT-ATP6, MT-ATP8,
MT-CO1, MT-CO2, MT-ND2, MT-ND4, MT-ND4L, MT-ND6, MT-RNR1, MT-TA, MT-TC, MT-TD, MT-TE, MT-TF, MT-TI, MT-TK, MT-TM, MT-TN, MT-TP, MT-TQ, MT-TR, MT-TS1, MT-TT, MT-TW, MT-TY, MT1F, MT1X,
MT2A, MTA1, MTA1-DT, MTA2, MTA3, MTAP, MTARC2, MTBP, MTCH1, MTCH2P2, MTCL1, MTCL2, MTCO1P53, MTCO2P32, MTCO3P12, MTCO3P47, MTCP1, MTDH, MTERF1, MTERF3, MTERF4, MTF1, MTF2, MTFP1, MTFR1,
MTFR1L, MTFR2, MTG1, MTG2, MTHFD1L, MTHFD2, MTHFD2L, MTHFR, MTHFS, MTHFSD, MTIF2, MTIF3, MTLN, MTM1, MTMR1, MTMR10, MTMR11, MTMR12, MTMR14, MTMR2, MTMR3, MTMR4, MTMR8, MTMR9, MTMR9LP,
MTND2P7, MTND3P1, MTND4P24, MTND4P28, MTND5P10, MTND5P11, MTND5P30, MTO1, MTOR, MTPAP, MTPN, MTR, MTRES1, MTREX, MTRF1, MTRF1L, MTRFR, MTRR, MTSS1, MTSS2, MTTP, MTURN, MTUS1, MTUS1-DT, MTUS2,
MTX1, MTX2, MTX3, MUC1, MUC12, MUC12-AS1, MUC13, MUC4, MUCL1, MUL1, MUS81, MUTYH, MVB12A, MVB12B, MVK, MVP, MX1, MX2, MXD1, MXD3, MXD4, MXI1, MXRA7, MYADM, MYB,
MYBBP1A, MYBL1, MYBL2, MYBPC1, MYC, MYCBP, MYCBP2, MYCBP2-AS1, MYCBPAP, MYCL, MYCN, MYCNOS, MYD88, MYDGF, MYEF2, MYEOV, MYG1, MYH10, MYH15, MYH9, MYH9-DT, MYL11, MYL12-AS1, MYL12A, MYL12B,
MYL4, MYL5, MYL6, MYL6B, MYL6B-AS1, MYLIP, MYLK, MYNN, MYO15A, MYO15B, MYO16, MYO18A, MYO18B, MYO19, MYO1A, MYO1B, MYO1C, MYO1D, MYO1E, MYO1G, MYO1H, MYO3A, MYO3B, MYO3B-AS1, MYO5A,
MYO5B, MYO6, MYO7A, MYO9A, MYO9B, MYOF, MYOM1, MYOM2, MYOM3, MYORG, MYOZ3, MYPOP, MYRF, MYSM1, MZB1, MZF1, MZT1, MZT2A, MZT2B, N4BP1, N4BP2, N4BP2L1, N4BP2L2, N4BP3, NAA15,
NAA16, NAA20, NAA25, NAA30, NAA35, NAA38, NAA40, NAA50, NAA50P2, NAA60, NAA80, NAAA, NAALAD2, NAALADL2, NAB1, NAB2, NABP1, NABP2, NACA, NACAP5, NACAP8, NACC1, NACC2, NADK, NADK2,
NADSYN1, NAE1, NAF1, NAGA, NAGK, NAGLU, NAGPA, NAGPA-AS1, NAIF1, NALCN, NALF2, NALT1, NAMPT, NAMPT-AS1, NANOS1, NANOS3, NANS, NAP1L1, NAP1L2, NAP1L4, NAPA, NAPB, NAPEPLD, NAPG, NAPRT,
NAPSA, NAPSB, NARF, NARF-AS2, NARS1, NARS2, NARS2-AS1, NASP, NAT1, NAT10, NAT14, NAT9, NATD1, NAV1, NAV2, NAXD, NAXD-AS1, NAXE, NBAS, NBDY, NBEA, NBEAL1, NBEAL2, NBN, NBPF1,
NBPF11, NBPF12, NBPF14, NBPF19, NBPF25P, NBPF26, NBPF3, NBR1, NBR2, NCALD, NCAM1, NCAM1-AS2, NCAM2, NCAPD2, NCAPD3, NCAPG, NCAPG2, NCAPH, NCAPH2, NCBP1, NCBP2, NCBP2AS2, NCBP2L, NCBP3, NCDN,
NCEH1, NCF2, NCF4, NCF4-AS1, NCK1, NCK1-DT, NCK2, NCKAP1, NCKAP1L, NCKAP5L, NCKIPSD, NCLN, NCOA1, NCOA2, NCOA3, NCOA4, NCOA5, NCOA6, NCOA7, NCOR1, NCOR2, NCR1, NCR3, NCS1, NCSTN,
NDC1, NDC80, NDE1, NDE1P2, NDEL1, NDFIP1, NDFIP2, NDFIP2-AS1, NDNF, NDOR1, NDRG1, NDRG2, NDRG4, NDST1, NDST2, NDST3, NDUFA1, NDUFA10, NDUFA11, NDUFA12, NDUFA13, NDUFA2, NDUFA3, NDUFA5, NDUFA6,
NDUFA6-DT, NDUFA7, NDUFA8, NDUFA9, NDUFAB1, NDUFAF1, NDUFAF2, NDUFAF3, NDUFAF4, NDUFAF5, NDUFAF6, NDUFAF7, NDUFAF8, NDUFB10, NDUFB11, NDUFB2, NDUFB2-AS1, NDUFB3, NDUFB5, NDUFB6, NDUFB7, NDUFB8, NDUFB9, NDUFC1, NDUFC2,
NDUFC2-KCTD14, NDUFS1, NDUFS2, NDUFS3, NDUFS4, NDUFS5, NDUFS6, NDUFS7, NDUFS8, NDUFV1, NDUFV1-DT, NDUFV2, NDUFV2-AS1, NDUFV3, NEAT1, NECAB3, NECAP1, NECAP2, NECTIN1, NECTIN2, NECTIN3, NEDD1, NEDD4, NEDD4L, NEDD8,
NEDD8-MDP1, NEDD9, NEGR1, NEIL1, NEIL2, NEIL3, NEK1, NEK10, NEK11, NEK2, NEK2-DT, NEK3, NEK4, NEK5, NEK6, NEK7, NEK8, NEK9, NELFA, NELFB, NELFCD, NELFE, NELL2, NEMF, NEMP1,
NEMP2, NEMP2-DT, NENF, NENFP1, NEO1, NEPRO-AS1, NES, NET1, NETO2, NEU1, NEU3, NEU4, NEURL1-AS1, NEURL1B, NEURL2, NEURL3, NEURL4, NEUROD4, NEUROG2-AS1, NEUROG3, NF1, NF2, NFAT5, NFATC1, NFATC2,
NFATC2IP, NFATC3, NFATC4, NFE2L1, NFE2L1-DT, NFE2L2, NFE2L3, NFIA, NFIB, NFIC, NFIL3, NFIX, NFKB1, NFKB2, NFKBIA, NFKBIB, NFKBID, NFKBIE, NFKBIL1, NFKBIZ, NFRKB, NFS1, NFU1, NFX1, NFXL1,
NFYA, NFYB, NFYC, NGDN, NGFR, NGLY1, NGRN, NHEJ1, NHERF1, NHERF2, NHLRC1, NHLRC2, NHLRC3, NHLRC4, NHP2, NHSL2, NHSL3, NIBAN1, NIBAN2, NIBAN3, NICN1, NICOL1, NID2, NIF3L1, NIFK,
NIFK-AS1, NIN, NINJ1, NINJ2, NINJ2-AS1, NIP7, NIPA1, NIPA2, NIPAL1, NIPAL2, NIPAL3, NIPBL, NIPSNAP1, NIPSNAP2, NIPSNAP3B, NISCH, NIT1, NIT2, NKAIN1, NKAIN2, NKAIN4, NKAP, NKAPD1, NKAPL, NKAPP1,
NKD1, NKG7, NKILA, NKIRAS1, NKIRAS2, NKRF, NKTR, NKX2-3, NKX3-1, NKX6-1, NLE1, NLGN1, NLGN1-AS1, NLGN2, NLGN4Y, NLK, NLN, NLRC3, NLRC4, NLRC5, NLRP1, NLRP14, NLRP2, NLRP3, NLRP4,
NLRP7, NLRX1, NMB, NMD3, NME1, NME1-NME2, NME2, NME3, NME5, NME6, NME7, NME9, NMI, NMNAT1, NMNAT3, NMRAL1, NMT1, NMT2, NMU, NMUR1, NNMT, NNT, NOA1, NOAZFP, NOB1,
NOC2L, NOC3L, NOC4L, NOCT, NOD1, NOD2, NOG, NOL10, NOL11, NOL12, NOL3, NOL4L, NOL6, NOL7, NOL8, NOL9, NOLC1, NOM1, NOMO1, NONO, NOP10, NOP14, NOP16, NOP2, NOP53,
NOP56, NOP58, NOP9, NOPCHAP1, NORAD, NOS1AP, NOS3, NOSIP, NOTCH1, NOTCH2NLA, NOTCH2P1, NOTCH4, NOTUM, NOX5, NOXA1, NOXO1, NPAS1, NPAS2, NPAT, NPC1, NPC2, NPDC1, NPEPPS, NPEPPSP1, NPHP1,
NPHP3, NPHP3-ACAD11, NPHP3-AS1, NPHP4, NPIPB2, NPL, NPLOC4, NPM1, NPM2, NPM3, NPNT, NPPB, NPPC, NPR1, NPR3, NPRL2, NPRL3, NPTN, NPW, NPY1R, NQO1, NQO1-AS1, NQO1-DT, NQO2, NQO2-AS1,
NR1D1, NR1D2, NR1H2, NR1H3, NR1I2, NR2C1, NR2C2, NR2C2AP, NR2F1, NR2F1-AS1, NR2F2, NR2F2-AS1, NR2F6, NR3C1, NR3C2, NR4A1, NR4A2, NR4A3, NR6A1, NRAD1, NRARP, NRAS, NRAV, NRBF2, NRBP1,
NRBP2, NRCAM, NRDC, NRDE2, NREP, NRF1, NRG1, NRG2, NRG3, NRG4, NRIP1, NRIP3-DT, NRL, NRM, NRN1, NRN1L, NRP1, NRP2, NRROS, NRSN2, NRSN2-AS1, NRXN1, NRXN2, NRXN3, NSA2,
NSD1, NSD2, NSD3, NSDHL, NSFL1C, NSG1, NSG2, NSL1, NSMAF, NSMCE1, NSMCE1-DT, NSMCE2, NSMCE3, NSMCE4A, NSMF, NSRP1, NSUN2, NSUN3, NSUN4, NSUN5, NSUN6, NSUN7, NT5C, NT5C1A, NT5C2,
NT5C3A, NT5C3B, NT5DC1, NT5DC2, NT5DC3, NT5DC4, NT5E, NT5M, NTAN1, NTAQ1, NTHL1, NTMT1, NTN1, NTN4, NTNG1, NTPCR, NTRK1, NTRK2, NTRK3, NTSR1, NUAK2, NUB1, NUBP1, NUBP2, NUBPL,
NUCB1, NUCB2, NUCKS1, NUCLEOLIN, NUDC, NUDCD1, NUDCD2, NUDCD3, NUDT1, NUDT11, NUDT13, NUDT14, NUDT15, NUDT16, NUDT16-DT, NUDT16L1, NUDT17, NUDT18, NUDT2, NUDT21, NUDT22, NUDT3, NUDT4, NUDT5, NUDT6,
NUDT7, NUDT8, NUDT9, NUF2, NUFIP1, NUFIP2, NUGGC, NUMA1, NUMBL, NUP107, NUP133, NUP153, NUP155, NUP160, NUP188, NUP205, NUP210, NUP214, NUP35, NUP37, NUP42, NUP43, NUP50, NUP50-DT, NUP54,
NUP58, NUP62, NUP62CL, NUP85, NUP88, NUP93, NUP93-DT, NUP98, NUS1, NUSAP1, NUTF2, NUTM1, NUTM2A-AS1, NVL, NXF1, NXPE1, NXPE3, NXPH3, NXPH4, NXT1, NXT2, NYAP1, NYNRIN, OAF, OARD1,
OAS2, OAS3, OASL, OASL2P, OAT, OAZ1, OAZ2, OAZ3, OBI1, OBSCN-AS1, OBSL1, OCEL1, OCIAD1, OCIAD2, OCLN, OCRL, ODAD1, ODAD3, ODAD4, ODAPH, ODC1, ODF2, ODF2L, ODR4, OFD1,
OGA, OGDH, OGDHL, OGFOD1, OGFOD2, OGFOD3, OGFR, OGFRL1, OGG1, OGT, OIP5, OIP5-AS1, OLA1, OLA1P2, OLFM1, OLFM2, OLFML2A, OLFML3, OLIG2, OLMALINC, OLR1, OMA1, OPA1, OPA3, OPN3,
OPRL1, OPTN, OR10AA1P, OR1F2P, OR1N2, OR1X1P, OR2I1, OR2L13, OR2M5, OR2V2, OR3B1P, OR4A43P, OR4A9P, OR51V1, OR52H2P, OR52K1, OR56B3P, OR5AC4P, OR6C69P, OR7E14P, OR7H1P, OR9M1P, ORAI1, ORAI2, ORAI3,
ORC1, ORC2, ORC3, ORC4, ORC5, ORC6, ORMDL1, ORMDL2, ORMDL3, OS9, OSBP, OSBP2, OSBPL11, OSBPL1A, OSBPL3, OSBPL6, OSBPL7, OSBPL8, OSBPL9, OSCAR, OSCP1, OSER1, OSER1-DT, OSGEP, OSGEPL1,
OSGEPL1-AS1, OSGIN1, OSGIN2, OSM, OSMR, OSR2, OST4, OSTC, OSTM1, OTOA, OTOGL, OTOP2, OTUB1, OTUB2, OTUD1, OTUD3, OTUD4, OTUD5, OTUD6B, OTUD6B-AS1, OTUD7A, OTUD7B, OTULIN, OTULIN-DT, OTULINL,
OTX1, OTX2, OTX2P2, OVAAL, OVCA2, OVOL1-AS1, OVOL2, OVOS2P, OXA1L, OXA1L-DT, OXCT1, OXGR1, OXLD1, OXNAD1, OXR1, OXSM, OXSR1, OXTR, P2RX1, P2RX4, P2RX5, P2RX5-TAX1BP3, P2RX6, P2RX7, P2RY1,
P2RY11, P2RY12, P2RY14, P2RY2, P2RY6, P2RY8, P3H1, P3H2, P3H2-AS1, P3H3, P3H4, P4HA1, P4HA2, P4HA3, P4HB, P4HTM, PA2G4, PAAF1, PABIR1, PABIR2, PABIR3, PABPC1, PABPC1L, PABPC4, PABPN1,
PACC1, PACRG, PACRGL, PACS1, PACS2, PACSIN1, PACSIN2, PACSIN3, PADI2, PAF1, PAFAH1B1, PAFAH1B2, PAFAH1B2P2, PAFAH1B3, PAFAH2, PAG1, PAGR1, PAH, PAICS, PAIP1, PAIP2, PAIP2B, PAK1, PAK1IP1, PAK2,
PAK3, PAK4, PAK5, PALB2, PALD1, PALLD, PALM, PALM2, PALM2AKAP2, PALM3, PALS1, PALS2, PAM, PAM16, PAMR1, PAN2, PAN3, PANDAR, PANK1, PANK1-AS1, PANK2, PANK3, PANK4, PANO1, PANX1,
PANX2, PAOX, PAPLN, PAPOLA, PAPOLG, PAPSS1, PAPSS2, PAQR3, PAQR4, PAQR5, PAQR5-DT, PAQR8, PAQR9, PAQR9-AS1, PARAIL, PARD3, PARD6A, PARD6B, PARD6G, PARD6G-AS1, PARG, PARGP1, PARK7, PARL, PARM1,
PARN, PARP1, PARP10, PARP11-AS1, PARP12, PARP14, PARP15, PARP16, PARP2, PARP3, PARP4, PARP6, PARP8, PARP9, PARPBP, PARS2, PARVB, PARVG, PASK, PATJ, PATL1, PATL1-DT, PATL2, PATZ1, PAWR,
PAWRP1, PAX2, PAX5, PAX6, PAX8, PAX8-AS1, PAXBP1, PAXBP1-AS1, PAXIP1, PAXIP1-DT, PBDC1, PBK, PBLD, PBRM1, PBX1, PBX2, PBX3, PBXIP1, PC, PCAT7, PCBD1, PCBD2, PCBP1, PCBP1-AS1, PCBP2,
PCBP3, PCBP4, PCCA, PCCB, PCDH1, PCDH10, PCDH10-DT, PCDH12, PCDH15, PCDH17, PCDH18, PCDH19, PCDH7, PCDH9, PCDHA13, PCDHA8, PCDHB10, PCDHB11, PCDHB13, PCDHB14, PCDHB17P, PCDHB2, PCDHB3, PCDHB5, PCDHB6,
PCDHB7, PCDHB9, PCDHGA1, PCDHGA10, PCDHGA11, PCDHGA12, PCDHGA7, PCDHGA8, PCDHGA9, PCDHGB1, PCDHGB2, PCDHGB3, PCDHGB6, PCDHGB7, PCDHGC3, PCED1A, PCED1B, PCED1B-AS1, PCGF1, PCGF2, PCGF3, PCGF3-AS1, PCGF5, PCGF6, PCID2,
PCIF1, PCK2, PCLAF, PCLO, PCM1, PCMT1, PCMTD1, PCMTD2, PCNA, PCNP, PCNT, PCNX1, PCNX3, PCNX4, PCNX4-DT, PCOLCE, PCOLCE-AS1, PCOTH, PCP4, PCSK1, PCSK4, PCSK5, PCSK6, PCSK6-AS1, PCSK7,
PCTP, PCYOX1, PCYOX1L, PCYT1A, PCYT1B, PCYT2, PDAP1, PDCD1, PDCD10, PDCD11, PDCD1LG2, PDCD2, PDCD2L, PDCD4, PDCD5, PDCD6, PDCD6IP, PDCD6IPP2, PDCD7, PDCL, PDCL3, PDCL3P6, PDE11A, PDE1B, PDE2A,
PDE2A-AS1, PDE3B, PDE4A, PDE4B, PDE4C, PDE4D, PDE4D-AS1, PDE4DIP, PDE5A, PDE6B, PDE6D, PDE7A, PDE7B, PDE7B-AS1, PDE8A, PDE8B, PDE9A, PDF, PDGFB, PDGFC, PDGFRA, PDGFRB, PDHB, PDHX, PDIA3,
PDIA4, PDIA5, PDIA6, PDIK1L, PDK1, PDK2, PDK3, PDLIM1, PDLIM2, PDLIM3, PDLIM5, PDLIM7, PDP1, PDP2, PDPK1, PDPR, PDPR2P, PDRG1, PDS5A, PDS5B, PDSS1, PDSS2, PDXDC1, PDXDC2P, PDXDC2P-NPIPB14P,
PDXK, PDXP, PDXP-DT, PDZD11, PDZD2, PDZD7, PDZD8, PDZD9, PDZK1, PDZRN3, PEA15, PEAK1, PEAK3, PEBP4, PECAM1, PECR, PEDS1, PEDS1-UBE2V1, PEF1, PEG10, PELI1, PELI2, PELI3, PELO, PELO-AS1,
PELP1, PELP1-DT, PEMT, PEPD, PER1, PER2, PER3, PERP, PES1, PET100, PET117, PEX1, PEX10, PEX11A, PEX11B, PEX11G, PEX12, PEX13, PEX14, PEX16, PEX19, PEX2, PEX26, PEX3, PEX39,
PEX5, PEX5L, PEX6, PEX7, PFAS, PFDN1, PFDN4, PFDN5, PFKFB2, PFKFB3, PFKFB3-AS1, PFKFB4, PFKL, PFKM, PFN1, PFN2, PFN4, PGAM1, PGAM5, PGAP1, PGAP2, PGAP3, PGAP4, PGAP6, PGBD1,
PGBD2, PGBD3P4, PGBD4, PGBD5, PGCKA1, PGD, PGGHG, PGGT1B, PGK1, PGK2, PGLS, PGLS-DT, PGM1, PGM2, PGM2L1, PGM3, PGM5, PGM5P2, PGP, PGPEP1, PGRMC1, PGRMC2, PGS1, PHACTR1, PHACTR2,
PHACTR3, PHACTR4, PHAF1, PHAX, PHB1, PHB2, PHC1, PHC2, PHC3, PHETA1, PHETA2, PHF1, PHF10, PHF11, PHF12, PHF13, PHF14, PHF19, PHF2, PHF20, PHF20L1, PHF21A, PHF23, PHF3, PHF5A,
PHF6, PHF7, PHF8, PHGDH, PHIP, PHKA1, PHKA2, PHKB, PHKG2, PHLDA1, PHLDA1-AS1, PHLDA2, PHLDA3, PHLDB1, PHLDB2, PHLDB3, PHLPP1, PHLPP2, PHOSPHO1, PHOSPHO2, PHPT1, PHRF1, PHTF1, PHTF2, PHYH,
PHYHIP, PHYKPL, PI4K2B, PI4KA, PI4KB, PIAS1, PIAS2, PIAS3, PIAS4, PIBF1, PICALM, PICART1, PICK1, PID1, PIDD1, PIERCE1, PIERCE2, PIEZO1, PIEZO2, PIF1, PIGA, PIGB, PIGBOS1, PIGC, PIGF
